Organism: Rattus norvegicus
Source: miRDB v6.0
Method: targets predicted by MirTarget, scored from 50 to 100; a score above 80 is most likely real

Predicted targets, score 80 to 90 (18):
Cpne7 Ddx41 Dnmt3a Hoxc4 Il1rap Myo18a Nfasc Pdgfb Pla2g2d Plppr2 Rab34 Rela Snrnp70 Ston2 Usp21 Vamp2 Wiz Zbtb46

Predicted targets, score 90 to 100 (5):
- Eloa (elongin A)
- Fam222b (family with sequence similarity 222, member B)
- Fst (follistatin)
- Hif1an (hypoxia inducible factor 1 subunit alpha inhibitor)
- Snapc1 (small nuclear RNA activating complex, polypeptide 1)

microRNA: rno-miR-328a-5p
